# positive regulation of DNA repair

Organism: Candidozyma auris
Source: Gene Ontology annotations
Aspect: biological process
Evidence codes: IEA electronic annotation

Any process that activates or increases the frequency, rate or extent of DNA repair.

Genes annotated directly (2):
- B9J08_005013: acts upstream of or within, IEA
- B9J08_001562: acts upstream of or within, IEA

Identifier: GO:0045739
Synonyms: up regulation of DNA repair; up-regulation of DNA repair; upregulation of DNA repair
Parent terms: is a regulation of DNA repair; is a positive regulation of response to stimulus; is a positive regulation of DNA metabolic process
Regulates: positively regulates DNA repair
